# TRAPPC12

Organism: Homo sapiens
Source: miEAA, NPInter mature

microRNAs (5):
hsa-miR-10a-3p hsa-miR-10b-3p hsa-miR-339-5p hsa-miR-486-3p hsa-miR-744-3p
